Disease: cone-rod dystrophy 21
Species: Homo sapiens
Database: GenCC gene-disease validity submissions
Identifier: MONDO:0014669

Genes (1):
- DRAM2 (DNA damage regulated autophagy modulator 2): strong (autosomal recessive, Labcorp Genetics (formerly Invitae)) PMID:25983245 PMID:26720460; strong (autosomal recessive, G2P) PMID:25983245 PMID:26720460; strong (autosomal recessive, PanelApp Australia) PMID:25983245 PMID:29555955
